deoxyribonucleoside triphosphate metabolic process (GO:0009200)
Mus musculus, miEAA, GO Annotations indirect mature

microRNAs (1):
mmu-miR-741-3p
